Glc3Man9GlcNAc2 oligosaccharide glucosidase activity
Caenorhabditis elegans, Gene Ontology annotations

Catalysis of the exohydrolysis of the non-reducing terminal glucose residue in the mannosyl-oligosaccharide Glc(3)Man(9)GlcNAc(2).

Identifier: GO:0004573
Synonyms: mannosyl-oligosaccharide glucosidase (processing A-glucosidase I) activity; trimming glucosidase I
Parent terms: is a alpha-glucosidase activity
Aspect: molecular function
Evidence codes: IBA biological aspect of ancestor; IEA electronic annotation; ISS sequence or structural similarity

Genes annotated directly (2):
- mogs-1 (Mannosyl-oligosaccharide glucosidase): enables, IEA; ISS; IBA
- R03E9.2 (Glycosyl hydrolase family 63 C-terminal domain-containing protein): enables, IEA; IBA
